GO term: organelle membrane contact site
Species: Gallus gallus
Database: Gene Ontology annotations
Description: A zone of apposition between the membranes of an organelle with another membrane, either another membrane of the same organelle, a membrane of another organelle, or the plasma membrane. Membrane contact sites (MCSs) are structured by bridging complexes. They are specialized for communication, including the efficient traffic of small molecules such as Ca2+ ions and lipids, as well as enzyme-substrate interactions.
Identifier: GO:0044232
Synonyms: MCS
Parent terms: is a cellular anatomical structure; part of organelle
Child terms with annotated genes: mitochondria-associated endoplasmic reticulum membrane contact site (18); mitochondrial crista junction (1); nucleus-vacuole junction (1); endoplasmic reticulum-vacuole membrane contact site (2); endoplasmic reticulum-plasma membrane contact site (10); endoplasmic reticulum-trans-Golgi network membrane contact site (4); endoplasmic reticulum-endolysosomal membrane contact site (7)
Aspect: cellular component
Evidence codes: IBA biological aspect of ancestor; IEA electronic annotation

Genes annotated directly (1):
- GRAMD2 (GRAM domain containing 2): is active in, IBA | located in, IEA

Genes annotated directly: located in, IEA (6):
- RMDN3 (regulator of microtubule dynamics 3)
- STARD3 (StAR related lipid transfer domain containing 3)
- GRAMD1C (GRAM domain containing 1C)
- GRAMD1B (GRAM domain containing 1B)
- MOSPD2 (motile sperm domain containing 2)
- ESYT3 (extended synaptotagmin 3)

Further genes annotated to more specific terms (33):
ACSL4 AHCYL1 ATAD3B ATG14 C19orf70 C2CD2L CANX CERT1 CLCC1 EIF2AK3 IQSEC1 OSBPL10 OSBPL11 OSBPL5 OSBPL8 OSBPL9 PDZD8 PIK3R4 PITPNM1 PITPNM2 PSEN1 PSEN2 RAB32 RAB38 SARAF
SERAC1 STX17 TMCC1 TMEM41B TOMM20 VPS13A ZFYVE1 ZFYVE27
